Gene set: PMC10350897-j biol-2022-0528-S1.pdf-190-ZNF250 ZNF250
Species: Homo sapiens
Database: Enrichr library Rummagene transcription factors
Study: PMC10350897
Set type: gene sets mined from supplementary tables of open-access papers
Resource: https://rummagene.com/

Genes (50):
- NOAZFP (nucleolar atypical zinc finger)
- ZNF160 (zinc finger protein 160)
- ZNF260 (zinc finger protein 260)
- ZNF263 (zinc finger protein 263)
- ZNF266 (zinc finger protein 266)
- ZNF268 (zinc finger protein 268)
- ZNF274 (zinc finger protein 274)
- ZNF275 (zinc finger protein 275)
- ZNF276 (zinc finger protein 276)
- ZNF277 (zinc finger protein 277)
- ZNF280B (zinc finger protein 280B)
- ZNF280C (zinc finger protein 280C)
- ZNF280D (zinc finger protein 280D)
- ZNF286A (zinc finger protein 286A)
- ZNF286B (zinc finger protein 286B (pseudogene))
- ZNF287 (zinc finger protein 287)
- ZNF296 (zinc finger protein 296)
- ZNF3 (zinc finger protein 3)
- ZNF317 (zinc finger protein 317)
- ZNF319 (zinc finger protein 319)
- ZNF32 (zinc finger protein 32)
- ZNF322 (zinc finger protein 322)
- ZNF324 (zinc finger protein 324)
- ZNF324B (zinc finger protein 324B)
- ZNF326 (zinc finger protein 326)
- ZNF329 (zinc finger protein 329)
- ZNF335 (zinc finger protein 335)
- ZNF341 (zinc finger protein 341)
- ZNF346 (zinc finger protein 346)
- ZNF347 (zinc finger protein 347)
- ZNF35 (zinc finger protein 35)
- ZNF354B (zinc finger protein 354B)
- ZNF358 (zinc finger protein 358)
- ZNF362 (zinc finger protein 362)
- ZNF365 (zinc finger protein 365)
- ZNF366 (zinc finger protein 366)
- ZNF367 (zinc finger protein 367)
- ZNF382 (zinc finger protein 382)
- ZNF383 (zinc finger protein 383)
- ZNF385A (zinc finger protein 385A)
- ZNF385C (zinc finger protein 385C)
- ZNF484 (zinc finger protein 484)
- ZNF486 (zinc finger protein 486)
- ZNF506 (zinc finger protein 506)
- ZNF561 (zinc finger protein 561)
- ZNF562 (zinc finger protein 562)
- ZNF665 (zinc finger protein 665)
- ZNF679 (zinc finger protein 679)
- ZNF722 (zinc finger protein 722)
- ZNF735 (zinc finger protein 735)
